Organism: Mus musculus
Source: miEAA, GO Annotations indirect mature

microRNAs (4):
mmu-miR-1a-3p mmu-miR-15a-5p mmu-miR-449a-5p mmu-miR-26b-5p

microRNA set: negative regulation of apoptotic process in bone marrow cell (GO:0071866)
